Organism: Homo sapiens
Source: Probes & Drugs

Targets (21):
- GABRA5 (gamma-aminobutyric acid type A receptor subunit alpha5): biochemical pActivity 5.38
- GPBAR1 (G protein-coupled bile acid receptor 1): cellular pActivity 5.42
- GABRB2 (gamma-aminobutyric acid type A receptor subunit beta2): biochemical pActivity 5.38
- HSD17B3 (hydroxysteroid 17-beta dehydrogenase 3): cellular pActivity 6.61
- AMPC: biochemical pActivity 4.78
- GABRA2 (gamma-aminobutyric acid type A receptor subunit alpha2): biochemical pActivity 5.38
- GABRG1 (gamma-aminobutyric acid type A receptor subunit gamma1): biochemical pActivity 5.38
- GABRE (gamma-aminobutyric acid type A receptor subunit epsilon): biochemical pActivity 5.38
- GABRA4 (gamma-aminobutyric acid type A receptor subunit alpha4): biochemical pActivity 5.38
- GABRG2 (gamma-aminobutyric acid type A receptor subunit gamma2): biochemical pActivity 5.38
- GABRA6 (gamma-aminobutyric acid type A receptor subunit alpha6): biochemical pActivity 5.38
- GABRA1 (gamma-aminobutyric acid type A receptor subunit alpha1): biochemical pActivity 5.38
- GABRQ (gamma-aminobutyric acid type A receptor subunit theta): biochemical pActivity 5.38
- GABRD (gamma-aminobutyric acid type A receptor subunit delta): biochemical pActivity 5.38
- GABRA3 (gamma-aminobutyric acid type A receptor subunit alpha3): biochemical pActivity 5.38
- SERPINA6 (serpin family A member 6): biochemical pActivity 5.23
- GABRP (gamma-aminobutyric acid type A receptor subunit pi): biochemical pActivity 5.38
- GABRB3 (gamma-aminobutyric acid type A receptor subunit beta3): biochemical pActivity 5.38
- GABRB1 (gamma-aminobutyric acid type A receptor subunit beta1): biochemical pActivity 5.38
- SHBG (sex hormone binding globulin): biochemical pActivity 6.15
- GABRG3 (gamma-aminobutyric acid type A receptor subunit gamma3): biochemical pActivity 5.38

Compound: Aetiocholanolone
